# Human papillomavirus type 14D early protein (gene: E1)

Organism: Homo sapiens
Source: Enrichr library Virus-Host PPI P-HIPSTer 2020
Set type: human proteins that interact, or are predicted to interact, with a virus or viral protein
Resource: http://phipster.org/

Genes (29):
FN1, YWHAZ, YWHAH, YWHAQ, TK1, TERF1, YWHAE, RBL1, SFN, TAP2, RB1, YWHAG, YWHAB, STAT1, MDM2, BRCA1, ELAVL1, TARS1, APP, GRB2, VCAM1, STAT3, SRC, NPM1, SIRT1,
RBL2, TERF2, VCP, ATM
